vascular inflammation
Mus musculus, Mouse Genome Informatics, Mammalian Phenotype annotations of single-gene genotypes

inflammation of any blood and/or lymphatic vessel

Identifier: MP:0001864
Synonyms: vessel inflammation
Parent terms: is a abnormal vasculature physiology
Child terms with annotated genes: blood vessel inflammation (19)

Genes whose perturbation gives this phenotype (11):
- Bcl2l11 (BCL2 like 11): Bcl2l11<tm1.1Ast>/Bcl2l11<tm1.1Ast> PMID:10576740; Bcl2l11<tm1.1Ast>/Bcl2l11<+> PMID:10576740
- Ctla4 (cytotoxic T-lymphocyte-associated protein 4): Ctla4<tm1Shr>/Ctla4<tm1Shr> PMID:7584144
- Fas (Fas cell surface death receptor): Fas<lpr>/Fas<lpr> PMID:17142777; Fas<lpr>/Fas<lpr> PMID:16365433
- Fcgr2b (Fc receptor, IgG, low affinity IIb): Fcgr2b<tm1Ttk>/Fcgr2b<tm1Ttk> PMID:10981970
- Gpx7 (glutathione peroxidase 7): Gpx7<tm1Whle>/Gpx7<tm1Whle> PMID:23123197
- Il2 (interleukin 2): Il2<tm1Hor>/Il2<tm1Hor> PMID:7489743
- Ptpn22 (protein tyrosine phosphatase, non-receptor type 22 (lymphoid)): Ptpn22<tm1.1Draw>/Ptpn22<tm1.1Draw> PMID:23619366
- Tnip1 (TNFAIP3 interacting protein 1): Tnip1<tm1.1Pcoh>/Tnip1<tm1.1Pcoh> PMID:21606507
- Trex1 (three prime repair exonuclease 1): Trex1<tm1.1Fwpe>/Trex1<tm1.1Fwpe> PMID:25848017
- Trp53 (transformation related protein 53): Trp53<tm1.2Awbr>/Trp53<tm1.2Awbr> PMID:21411755; Trp53<tm1.2Awbr>/Trp53<+> PMID:21411755
- Tusc2 (tumor suppressor 2, mitochondrial calcium regulator): Tusc2<tm1Avi>/Tusc2<tm1Avi> PMID:17318811; Tusc2<tm1Avi>/Tusc2<+> PMID:17318811

Further genes annotated to more specific terms (17):
Adm, Apoe, Chd2, Fbn1, Ifngr1, Il1rn, Klf15, Lat, Lpo, Mtap, Pex1, Pip, Ssbp2, Tgfb1, Timp3, Tk1, Zfp36
